Organism: Drosophila melanogaster
Source: Alliance of Genome Resources disease annotations
Evidence codes: IEA electronic annotation

Associated genes (9):
- Fas3 (Fasciclin 3): implicated via orthology, IEA based on NECTIN1 (Hsa)
- kay (kayak): implicated via orthology, IEA based on FOSL2 (Hsa)
- grh (grainy head): implicated via orthology, IEA based on GRHL2 (Hsa)
- p120ctn (p120 catenin): implicated via orthology, IEA based on PKP1 (Hsa)
- Wnt10 (Wnt oncogene analog 10): implicated via orthology, IEA based on WNT10A (Hsa)
- Dgp-1 (Dgp-1): implicated via orthology, IEA based on GTPBP1 (Hsa)
- p53 (p53): implicated via orthology, IEA based on TP63 (Hsa)
- Rho1 (Rho1): implicated via orthology, IEA based on RHOA (Hsa)
- Uba2 (Ubiquitin-like activating enzyme 2): implicated via orthology, IEA based on UBA2 (Hsa)

Further genes annotated to more specific terms (63):
- awd (abnormal wing discs)
- cact (cactus)
- CG14613 (uncharacterized protein)
- CG17760 (uncharacterized protein)
- CG30054 (uncharacterized protein)
- CG42366 (uncharacterized protein)
- CG7728 (uncharacterized protein)
- cher (cheerio)
- clos (closca)
- Coq6 (Coenzyme Q6)
- CycD (Cyclin D)
- Delta (delta)
- dpp (decapentaplegic)
- Dsor1 (Downstream of raf1)
- egr (eiger)
- enok (enoki mushroom)
- Eogt (EGF-domain O-GlcNAc transferase)
- Etl1 (Etl1)
- FIG4 (FIG4 phosphoinositide 5-phosphatase)
- Galphaq (G protein alpha subunit q)
- gig (gigas)
- HDAC4 (Histone deacetylase 4)
- Hsc70-4 (Heat shock protein 70 cognate 4)
- IFT43 (Intraflagellar transport 43)
- Itgbn (Integrin betanu subunit)
- key (kenny)
- kto (kohtalo)
- Lztr1 (Leucine zipper like transcription regulator 1)
- mei-41 (meiotic 41)
- Mer (Merlin)
- mew (multiple edematous wings)
- mre11 (meiotic recombination 11)
- mTor (mechanistic Target of rapamycin)
- N (Notch)
- Nf1 (Neurofibromin 1)
- Oseg1 (Outer segment 1)
- Oseg4 (Outer segment 4)
- Oseg6 (Outer segment 6)
- pan (pangolin)
- PCNA (Proliferating cell nuclear antigen)
- PCNA2 (Proliferating cell nuclear antigen 2)
- PIG-L (Phosphatidylinositol glycan anchor biosynthesis class L)
- pn (prune)
- PNKP (Polynucleotide kinase 3'-phosphatase)
- por (porcupine)
- Raf (Raf oncogene)
- Ras85D (Ras oncogene at 85D)
- rempA (reduced mechanoreceptor potential A)
- Rheb (Ras homolog enriched in brain)
- sima (similar)
- Snap29 (Synaptosomal-associated protein 29kDa)
- Snr1 (Snf5-related 1)
- Su(H) (Suppressor of Hairless)
- tefu (telomere fusion)
- Thor (thor)
- Traf6 (TNF-receptor-associated factor 6)
- Tsc1 (Tsc1)
- twz (tiwaz)
- Ubr1 (Ubr1 ubiquitin ligase)
- Vhl (von Hippel-Lindau)
- Vmat (Vesicular monoamine transporter)
- Xpd (Xeroderma pigmentosum D)
- Zir (Zizimin-related)

Disease: ectodermal dysplasia
A syndrome characterized by abnormal development in 2 or more ectodermal structures (hair, nails, teeth, and sweat glands) without other systemic findings.
Identifier: DOID:2121
Synonyms: ACC; anhidrotic ectodermal dysplasia; anhidrotic ectodermal dysplasias; anhydrotic ectodermal dysplasia; anhydrotic ectodermal dysplasias; aplasia cutis congenita
Parent terms: is a syndrome; is a Skin Abnormalities; is a Genetic Skin Diseases; is a Multiple Abnormalities
Child terms with annotated genes: cranioectodermal dysplasia (6); ADULT syndrome (1); Adams-Oliver syndrome (5); cardiofaciocutaneous syndrome (3); Ohdo syndrome (2); Rapp-Hodgkin syndrome (1); Yunis-Varon syndrome (1); junctional epidermolysis bullosa with pyloric atresia (2); cleft lip-palate-ectodermal dysplasia syndrome (1); EEC syndrome (1); spondyloepimetaphyseal dysplasia with tracheal stenosis and ectodermal dysplasia (1); orofacial cleft 7 (1); nonsyndromic aplasia cutis congenita (1); BASAN syndrome (1); ankyloblepharon-ectodermal defects-cleft lip/palate syndrome (1); scalp-ear-nipple syndrome (1); Schopf-Schulz-Passarge syndrome (1); ectodermal dysplasia 14 (1); oculoectodermal syndrome (1); photosensitive trichothiodystrophy 1 (1); Ellis-Van Creveld syndrome (2); Johanson-Blizzard syndrome (1); hypohidrotic ectodermal dysplasia (5); focal dermal hypoplasia (1); Neurocutaneous Syndromes (33)
